# NTRK3 (neurotrophic receptor tyrosine kinase 3)

Organism: Homo sapiens
Source: KEA3, BioGRID 2021 library
Content: binding partners from BioGRID

Interacting proteins (48):
ACAD10, APP, ATP7B, C1GALT1, C6orf120, CXCR4, DENND4A, DOK6, EFR3A, EHD4, EPHA2, ERBB2, FAM171A2, FRS2, GNB2, GNB4, HEATR6, HEY1, HRAS, HSP90AA1, INTS7, IRAK3, KPNA4, LGALS1, MTOR,
MYADM, NDFIP1, NELFB, NSD1, NTF3, NTRK1, PAG1, PLCG1, PRORP, PTCD2, PTPN1, PTPRS, RPTOR, SH3BP4, SHC1, SLC39A11, SORT1, SQSTM1, TBC1D24, TMEM11, TMEM192, TNK2, WDR13
